decreased RNA level during cellular response to salt stress
Schizosaccharomyces pombe, PomBase single-locus phenotype annotations

A cell phenotype observed in the vegetative growth phase of the life cycle in which the amount of RNA measured in a cell during a cellular response to salt stress is lower than normal. Total RNA or a specific RNA may be affected.

Identifier: FYPO:0002304
Synonyms: decreased RNA level during cellular response to salt stress during vegetative growth; decreased transcript level during cellular response to salt stress; reduced RNA level during cellular response to salt stress
Parent terms: is a decreased RNA level during vegetative growth
Child terms with annotated genes: RNA absent from cell during cellular response to salt stress (5)

Genes whose perturbation gives this phenotype (14):
- atf1 (Atf-CREB family transcription factor Atf1): atf1delta (deletion, transcript expression level) PMID:10428498; atf1delta (deletion, transcript expression level) PMID:12855726; atf1delta (deletion, transcript expression level) PMID:12784644; 4 more
- cyr1 (adenylate cyclase): cyr1delta (deletion, cell growth assay) PMID:12715160
- mcs4 (response regulator Mcs4): mcs4delta (deletion, transcript expression level) PMID:9136929; mcs4delta (deletion, transcript expression level) PMID:10940030
- ntp1 (alpha,alpha-trehalase Ntp1): ntp1-CRE-like-promoter (fusion_or_chimera, Not assayed or wild type, transcript expression level) PMID:12855726
- pap1 (DNA-binding transcription factor, oxidative stress-responsive Pap1/Caf3): pap1delta (deletion, transcript expression level) PMID:10749922
- pcr1 (DNA-binding transcription factor Pcr1): pcr1delta (deletion, transcript expression level) PMID:12855726; pcr1delta (deletion, transcript expression level) PMID:12221110
- pho7 (transcription factor Pho1): pho7delta (deletion, transcript expression level) PMID:23231582
- pim1 (RCC1 family Ran GEF): pim1-d1 (unknown, Not assayed or wild type, transcript expression level) PMID:10233152
- plb1 (lysophospholipase 1): plb1delta (deletion, transcript expression level) PMID:12715160
- pmk1 (MAP kinase Pmk1): pmk1delta (deletion, transcript expression level) PMID:17881729
- prr1 (stress-responsive DNA-binding transcription factor Prr1): prr1delta (deletion, transcript expression level) PMID:12221110
- pyp1 (protein tyrosine phosphatase Pyp1): pyp1+ (wild_type, Overexpression, transcript expression level) PMID:9560390
- sty1 (mitogen-activated protein kinase Sty1): sty1delta (deletion, transcript expression level) PMID:11350071; sty1delta (deletion, transcript expression level) PMID:10428498; sty1delta (deletion, transcript expression level) PMID:12855726; 4 more
- wis1 (mitogen-activated protein kinase kinase Wis1): wis1-DD (amino_acid_mutation, Not assayed or wild type, transcript expression level) PMID:10749922; wis1delta (deletion, transcript expression level) PMID:7498541; wis1delta (deletion, transcript expression level) PMID:11350071; 2 more

Further genes annotated to more specific terms (2):
win1, wis4
